Panel: Photosensitivity Syndromes
Species: Homo sapiens
Database: PanelApp Australia gene panels (green: diagnostic grade; amber: borderline; red: low evidence)
Description: This panel was developed and is maintained by VCGS. It contains genes associated with photosensitivity, in particular DNA repair disorders and porphyrias.
Parent terms: is a Dysmorphic and congenital abnormality syndromes

Genes on the panel (28):
- ADAR (adenosine deaminase RNA specific): red, (monoallelic; Dyschromatosis symmetrica hereditaria , MIM#127400)
- ALAS2 (5'-aminolevulinate synthase 2): green, (x-linked; Protoporphyria, erythropoietic, X-linked	300752)
- BLM (BLM RecQ like helicase): green, (biallelic; Bloom syndrome, MIM# 210900)
- CPOX (coproporphyrinogen oxidase): green, (both monoallelic and biallelic; Coproporphyria 121300; Harderoporphyria 618892) PMID:30828546 PMID:28349448
- DDB2 (damage specific DNA binding protein 2): green, (biallelic; Xeroderma pigmentosum, group E, DDB-negative subtype, MIM# 278740)
- DHCR7 (7-dehydrocholesterol reductase): green, (biallelic; Smith-Lemli-Opitz syndrome, MIM# 270400)
- DNA2 (DNA replication helicase/nuclease 2): amber, (biallelic; Rothmund-Thomson syndrome, MONDO:0010002, DNA2 associated) PMID:37055165
- ERCC1 (ERCC excision repair 1, endonuclease non-catalytic subunit): green, (biallelic; Cerebrooculofacioskeletal syndrome 4, MIM# 610758) PMID:17273966 PMID:23623389
- ERCC2 (ERCC excision repair 2, TFIIH core complex helicase subunit): green, (biallelic; Trichothiodystrophy 1, photosensitive, MIM#601675)
- ERCC3 (ERCC excision repair 3, TFIIH core complex helicase subunit): green, (biallelic; Trichothiodystrophy 2, photosensitive, MIM# 616390; Xeroderma pigmentosum, group B 61, MIM#0651) PMID:2167179 PMID:10447254
- ERCC4 (ERCC excision repair 4, endonuclease catalytic subunit): green, (biallelic; Fanconi anaemia, complementation group Q, MIM# 615272; MONDO:0014108) PMID:23623386 PMID:8797827
- ERCC5 (ERCC excision repair 5, endonuclease): green, (biallelic; Cerebrooculofacioskeletal syndrome 3, MIM# 616570; MONDO:0014696) PMID:7951246 PMID:9096355
- ERCC6 (ERCC excision repair 6, chromatin remodeling factor): green, (biallelic; Cerebrooculofacioskeletal syndrome 1, MIM# 214150; MONDO:0008955)
- ERCC8 (ERCC excision repair 8, CSA ubiquitin ligase complex subunit): green, (biallelic; Cockayne syndrome, type A, MIM# 216400; MONDO:0019569) PMID:7664335 PMID:19894250
- FECH (ferrochelatase): green, (biallelic; Protoporphyria, erythropoietic, 1	177000) PMID:17875872
- GATA1 (GATA binding protein 1): amber, (x-linked; Erythropoietic porphyria) PMID:25251786
- GTF2H4 (general transcription factor IIH subunit 4): red, (biallelic; Xeroderma pigmentosum, complementation group J, MIM# 621435) PMID:40924495 PMID:40924475
- GTF2H5 (general transcription factor IIH subunit 5): green, (biallelic; Trichothiodystrophy 3, photosensitive, MIM# 616395)
- POLH (DNA polymerase eta): green, (biallelic; Xeroderma pigmentosum, variant type, MIM# 278750; MONDO:0010214)
- PPOX (protoporphyrinogen oxidase): green, (both monoallelic and biallelic; Porphyria variegata	(MIM#176200)) PMID:12357337 PMID:32247286
- RECQL (RecQ like helicase): amber, (biallelic; RECON progeroid syndrome MONDO:0957266)
- RECQL4 (RecQ like helicase 4): green, (biallelic; Rothmund-Thomson syndrome, type 2,	(MIM#268400)) PMID:12838562 PMID:10319867
- TYR (tyrosinase): red, (unknown; Albinism, oculocutaneous, type IA, MIM# 203100)
- UROD (uroporphyrinogen decarboxylase): green, (both monoallelic and biallelic (but biallelic mutations cause a more severe disease form); Porphyria cutanea tarda; Porphyria, hepatoerythropoietic (MIM#176100)) PMID:23545314 PMID:30514647
- UROS (uroporphyrinogen III synthase): green, (biallelic; Porphyria, congenital erythropoietic (MIM#263700)) PMID:28334762 PMID:27512208
- UVSSA (UV stimulated scaffold protein A): green, (biallelic; UV-sensitive syndrome 3 (MIM#614640)) PMID:31421932
- XPA (XPA, DNA damage recognition and repair factor): green, (biallelic; Xeroderma pigmentosum, group A , MIM#278700; MONDO:0010210) PMID:2234061 PMID:1372102
- XPC (XPC complex subunit, DNA damage recognition and repair factor): green, (biallelic; Xeroderma pigmentosum, group C, MIM# 278720; MONDO:0010211) PMID:10447254
